Streptococcus Diphtheria protein (Stre DIPP)
Therapeutic Target Database, successful target



Drugs by highest clinical status
Approved: Prevnar
Discontinued in Phase 2: IO-21 (modulator)
